positive regulation of stomach fundus smooth muscle contraction
Homo sapiens, Gene Ontology annotations

Any process that increases the frequency, rate or extent of any stomach fundus smooth muscle contraction.

Identifier: GO:0120069
Parent terms: is a regulation of stomach fundus smooth muscle contraction; is a positive regulation of gastro-intestinal system smooth muscle contraction
Regulates: positively regulates stomach fundus smooth muscle contraction
Aspect: biological process
Evidence codes: IEA electronic annotation

Genes annotated directly (1):
- NMU (neuromedin U): involved in, IEA
